Relations of Homo sapiens CILP in curated interaction databases, through Pathway Commons

CILP interacts with CDC20 (BioGRID) [PMID 23443559]; NEDD1 (BioGRID) [PMID 23443559]; TGFB1 (IntAct) [PMID 15864306].